# ZNF773 (zinc finger protein 773)

Organism: Homo sapiens
Source: ChEA3 tissue library, innate immunity
Content: genes co-expressed with the factor in samples of this tissue

Co-expressed genes (300):
ZNF674, C8orf34, KCNV1, FUT2, ACSM2A, ACSBG1, TMPRSS4, RP11-307A17.2, NOS3, C12orf60, LRRC2, C10orf67, HTN1, RP11-515E23.1, EFCAB12, KIR3DX1, C4orf36, KIF6, CFAP221, AKR1B15, GYG2P1, CFAP92, CCNB3P1, PLPP2, ERVW-1,
FBXO15, KLRD1, SLC26A8, TSPAN10, ZNF665, SLC27A5, CFAP69, ZNF585B, MSANTD1, MYLK3, EFCAB5, HSPA8P14, MOG, RP11-570L14.1, RAD54L2, AP002962.1, PKD1L2, SPATA6L, FOXL2NB, ZNF557, NOS1, MMS22L, ZNF442, C6orf132, LYPD5,
CCDC122, ADGRD2, CCDC169, WTIP, DND1, ZNF383, CTC-543D15.1, SLC1A6, AARD, WFDC1, TRIM73, CYP3A5, GSTO2, EFCAB11, CHRM5, HYKK, SACK1F, METTL8, FUT1, BTNL9, RSPH10B2, MINAR2, EMCN, CFAP97D1, ABO,
ZYG11A, FAM221A, DENND2C, CYB5R5, CYP1A2, ZNF567, GNRHR2, ZC3H11D, GALR1, EFCAB3, USHBP1, FAM228B, RASEF, LDB3, GPLD1, CA5B, RP11-111M22.2, DRC8, RSPH10B, ASPA, PROM2, TRAPPC3L, ZNF829, KCNE4, HERC2P8,
AC079753.4, PXMP4, MAS1, TCF23, CRX, PGBD4, RP11-114G11.3, PPIAL4G, POTEC, PDZD7, ZSCAN4, YWHAQP5, SPINK9, SLC9A4, HSD17B2, ADAM32, FBXL18, OR4A14P, OPRD1, LGI1, HERC2P5, ZNF426, FOLH1, GADL1, AP006285.1,
AP006285.2, MANSC1, TOGARAM2, GCNT3, MGAT4C, PRSS27, MCF2L2, CCT6B, CYP27C1, SCLY, MTRFR, ZNF273, SEPTIN14, TMEM116, KCNJ14, ENPP6, POU5F1B, XRCC2, PDE11A, TAC4, GABPB2, ABRAXAS1, INO80C, SCART1, NUGGC,
SCNN1A, C4BPB, SPTLC3, RP11-402K9.1, PGM5P2, LINC02898, ZNF483, DEPDC4, ONECUT3, GGT6, TPTEP1, CYP46A1, COX6B2, EPPIN, CTD-2554C21.2, CATSPERG, HNRNPA1P54, SLC7A9, MTO1, RP11-526A4.1, SBSPON, MYO15A, ZNF765, ANKRD36BP2, IRAK1BP1,
POLN, DCLRE1C, FGF13, SHISA9, SAG, KCNA7, PCDHB1, ZBTB8B, CTB-167G5.6, GLIPR1L2, ZNF440, POLR1HASP, HIF3A, CA5A, RP11-44D5.1, ZNF429, TAF8, NPFFR1, ACSL6, TRIM72, MS4A2, ZNF7, YAF2, SPIRE2, ZNF556,
SYT12, CNR2, NANOG, WHAMMP2, DAND5, EFCAB6, ZNF519, METTL16, VENTXP4, RP11-153I24.5, REXO1L1P, AC008914.1, DNAH9, RP11-483G21.3, CFAP74, KRT15, TMEM78, WHAMMP3, KLK11, RPS6KA5, CHST6, SFTPB, FAM181B, SLFN12L, MLANA,
ALG14, TMEM212, CYP4F8, TRPV3, CCDC125, SH2D3A, IGSF9, TYRO3, RP11-749H20.3, ZNF396, NMUR1, PTGES3L, FBXO48, DMAC2L, RP5-994D16.11, ELAPOR1, WDPCP, LDHAL6CP, INSL6, PIPSL, GTF2IRD2, SEC14L6, SLC28A2, CACNB2, DNAH2,
AL138479.3, KLB, CDKL5, RP4-675G8.3, MROH7, C2orf81, ZNF774, ZNF506, ZNF670-ZNF695, RP5-1000K24.2, KCNJ6, RP11-536C10.3, ZNF716, METTL6, ATP1A4, POU2AF1, PPP1R13L, SLC14A2, CTD-2026D20.3, ARHGAP28, ZNF26, ZNF321P, TMEM213, PRDM5, EXPH5,
TMEM105, NOX4, ZNF726, ASB18, PTCHD1, FBXO24, ZNF99, SPP2, PDE4C, PLA2R1, LECT2, ASB3, ANKS4B, CLN5, LMOD3, ZNF490, ZBTB8A, PDE6A, ADGRF1, ZFP42, FRK, PCDHGA8, AP4S1, TMC7, ZNF493
